Disease: primary hyperoxaluria
Species: Danio rerio
Database: Alliance of Genome Resources disease annotations
Description: A carbohydrate metabolic disorder characterized by impaired glyoxylate metabolism resulting in accumulation of oxalate throughout the body typically manifesting as kidney and bladder stones.
Identifier: DOID:2977
Synonyms: primary hyperoxalurias; primary oxalosis; primary oxaluria; primary oxalurias
Parent terms: is a carbohydrate metabolic disorder; is a Hyperoxaluria
Child terms with annotated genes: primary hyperoxaluria type 1 (2); primary hyperoxaluria type 2 (2); primary hyperoxaluria type 3 (1)
Evidence codes: IEA electronic annotation

Associated genes (5):
- agxta (alanine--glyoxylate aminotransferase a): implicated via orthology, IEA based on AGX1 (Sce)
- agxtb (alanine--glyoxylate aminotransferase b): implicated via orthology, IEA based on AGX1 (Sce)
- grhpra (glyoxylate and hydroxypyruvate reductase a): implicated via orthology, IEA based on GRHPR (Hsa)
- grhprb (glyoxylate and hydroxypyruvate reductase b): implicated via orthology, IEA based on GRHPR (Hsa)
- hoga1 (4-hydroxy-2-oxoglutarate aldolase 1): implicated via orthology, IEA based on Hoga1 (Mmu)
